Factor: SKIL (SKI like proto-oncogene)
Organism: Homo sapiens
Source: ChIP-Atlas target genes
Method: ChIP-seq peaks within 1 kb of the transcription start site, averaged over public experiments; at most 1,000 genes are listed

Genes ranked by mean peak score (1000):
SP2, SPATC1L, SLC35E2A, SLC35E2B, DNM2, FLAD1, P2RX6, CDIPT, RFX1, EVI5L, DYNLL1, MRPS23, RAB5B, MAF1, TAF15, GNB2, NPAS4, PDXDC1, LDLRAD4, DCP1B, EIF3B, UFD1, CDC45, KHSRP, TOM1L2,
DRC3, ANKRD13A, PIK3R3, FBRS, PRKCI, MYL12A, RBPJ, SP1, PPP6R1, COPS8, PRKAB2, CHD1L, KMT2A, CDON, POR, NLK, FDXACB1, CFAP68, LRCH4, FBXO24, CIC, ANKHD1-EIF4EBP3, ANKHD1, CCNI, DPP9,
POLG, STK35, DOHH, ZSWIM3, ACOT8, RPN2, MROH8, ATP8A1, IFT52, SNAP29, PI4KA, PMVK, LRPPRC, PRAME, WRAP53, TP53, NOCT, FLCN, OSBP, HIBADH, TARDBP, WASF2, WARS2, PFDN4, CENPN,
ATG101, RNFT1, BRPF1, TEPSIN, NDUFAF8, KDM3A, ZNF687, ATF7-NPFF, ATF7, PPP1R13L, POLR1G, RAB3GAP1, MRPS11, MRPL46, MAPK1, UQCRC2, HDAC2, UBE2B, CDKL3, UTP18, MBTD1, ZNF300, FUS, HYAL2, CALM2,
TADA3, ARPC4-TTLL3, ARPC4, ZNF76, UQCRH, LRRC41, EED, MTIF2, ALDH4A1, RPS26, NDUFS7, GBA1, DGAT2, RNF103-CHMP3, RMND5A, PLK3, JMJD1C, H4C4, PHRF1, PPP5D1P, CALM3, FAM53C, CDC25C, C21orf91, TIGD5,
EEF1D, RHBDD3, EWSR1, GPR108, NR6A1, SKIL, ZNF408, ARHGAP1, ATP5F1B, ZFAND3, MAT2A, PSIP1, PAXBP1, SYVN1, COMMD6, PTCD3, POLR1A, BRWD1, SFSWAP, PRDM10, CD164, PKNOX1, BCL6, ZNF165, ASB6,
TCERG1, TRMT2A, RANBP1, TCP11L2, UCHL3, RWDD1, NDUFB1, LSG1, CPSF2, HEXIM1, PWWP2A, KAT6B, PRMT1, HNRNPC, STIP1, AMN1, CYTH2, ATAD2, TMEM260, ZNF143, SS18, POLR2J3, GET3, RAB28, TSPAN4,
POLR2L, STT3A, ALKBH7, ZNF335, MGRN1, NUMB, NOL8, CENPP, PARK7, YARS1, STAM2, LZTR1, UROS, BCCIP, UFSP2, TIPARP, IFI44L, SMC3, PGBD2, TOP2A, GABPB2, RPL19, ZNF219, LUC7L2, FMC1-LUC7L2,
FMC1, ZDHHC5, RAB11B, LZTFL1, PPP1R37, SUPT7L, SLC4A1AP, SUPV3L1, SELENOW, TMEM37, CCT5, ATPSCKMT, RPL27, FBXO33, MTCH1, CENPE, G3BP1, AK2, RBBP5, ATG9A, ANKZF1, MOCS3, DPM1, BAG6, ABCB4,
GLCCI1, ILF2, HSPE1-MOB4, HSPE1, HSPD1, CNOT10, PRR19, PAFAH1B3, SLC25A25, NAIF1, SSBP1, RPL22, TSC1, GFI1B, TBC1D17, AKT1S1, SIRT1, KATNB1, FZD1, MRTFA, TMEM259, SREK1IP1, CWC27, CENPA, C19orf48P,
CMSS1, TRMO, MTRNR2L8, TMEM160, OGA, CSNK2A1, POLR3E, ULK4, MYL12B, PPIL2, PDAP1, BUD31, LSR, DISP3, SMARCD2, ASH1L, OLFM2, H4C11, RNASEK, NUP214, COPS4, NOP16, HIGD2A, U2SURP, VDAC2,
LANCL2, LRP6, DNMT1, C19orf25, ITGB3BP, EFCAB7, AP1G1, PAK1IP1, DCTN4, C6orf52, PPFIA3, C19orf73, MDM2, RBM42, HBP1, CFAP418, H4C3, DCLRE1B, AP4B1, KDM1A, ABHD16A, VWA7, PROSER3, HSPB6, DCAF7,
COPS5, GP1BB, MDC1, UBE3B, LARS2, PIH1D2, NKAPD1, EIF4A2, DNAJB12, NUF2, PSMC3, TBC1D10B, MYL11, LPCAT3, PPCDC, BZW1, TRUB2, EIF2AK3, COQ4, DNAJB2, YY1AP1, EIF1AD, DAP3, BANF1, ABLIM1,
VARS1, GTF2H4, SLC2A5, ATP2C1, KCTD9, CDCA2, CNPY3, UBE3C, ILKAP, RAB4B, MRPL2, KLC4, RBL1, METTL26, FBXL13, ARMC10, UBB, CAPS2, HNRNPUL1, SF3A3, GIPC1, SRPK2, SYS1, FBH1, ANKRD16,
TUT1, ZBTB45, MRPL38, CRKL, ZNF564, TDRKH, KDM4B, RPS19, PRMT5, CCDC59, CACTIN, ZSWIM1, LYL1, GABARAP, NDUFB3, HYCC2, CNOT3, YJU2, TPR, WHR1, ODR4, DXO, PTK2, GSTA4, EXD1,
CHP1, IFT38, MTOR, TIA1, H4C8, PODNL1, DCAF15, PRPF40A, ARL6IP6, SH2B3, KMT5C, EFTUD2, DNAAF19, SH2B1, SNRPE, RPL35A, DRC9, PPAT, PAICS, PLEKHG2, ZNF821, SUMO2, MADD, THAP7, TCAF2,
SPSB3, PABPN1, KCNAB2, CD226, ZFP14, TEDC1, TMED1, CFAP221, MRPL40, HPN, HIRA, ABHD2, ZNF595, PAFAH2, SPATA17, GPATCH2, DHX8, TLR5, VMAC, UIMC1, NDUFA11, H2AZ2, SURF4, SLC39A7, RXRB,
RPS14, TNFRSF17, NPIPB2, MYO9B, HAUS8, SLC33A1, MED16, AURKAIP1, ZNF200, MPV17L2, MAP1LC3B2, GTF3C5, CCDC174, SNX12, MAPKAPK5, SLC39A13, TUBB4B, TMEM18, TNPO3, SIPA1, CCDC97, IVNS1ABP, RPS3A, NDST2, COXFA4,
HNRNPL, SIRT4, CSTF2T, EIF3F, MED20, BYSL, XAB2, PRKDC, MCM4, FAM227A, CBY1, SYN1, TRMT112, SBNO1, PRDX5, WDTC1, PRDX2, TUFM, PNO1, NME1-NME2, NME1, FOS, IQCH, AAGAB, DOLPP1,
WWOX, SAYSD1, NAPA, NGDN, MRPS7, GGA3, C3orf86P, ZNF3, PTDSS1, MTERF3, ZW10, TRIB3, RPS27L, RAD51AP1, INKA2, DDX20, FERRY3, USP9X, IFT27, RPS29, EIF4A1, CNOT6, GATAD2B, PNN, DCT,
SLC35B1, FAM220A, ECH1, TMEM60, PHTF2, TOR1AIP1, ATP5MC1, UQCRQ, SACM1L, GDF9, ARL1, RNF5, AGPAT1, TRIM69, MPND, ZBTB20, LMAN2, SPAG7, POLR1B, KLHL18, KIF9, CHMP7, LRIG2, TMEM222, EXOC2,
SRFBP1, TMEM242, RNPS1, RMND1, DCPH1, PIF1, CDK16, PPIP5K1, MEMO1, CENPF, RAB11A, OXR1, TSACC, CCT3, BLCAP, LIN54, MTRNR2L2, GOLGA3, ZC3H6, GTPBP3, NUP85, HDAC1, UTP3, TFPT, PRPF31,
CFAP20, ZBTB4, RPLP0, POLR2A, NR4A1, MLLT11, CDC42SE1, ATG16L2, ARHGAP45, ZNF148, EPS15, VTA1, NMBR, AFF1, SRCAP, LOC730183, KAT5, H4C12, TLR1, RBM8A, POLDIP3, MED24, MTMR14, VPS52, SKA2,
RPS18, PRR11, TSN, ANP32E, WDR74, STX5, CHMP3, DENND4A, UBE2I, SPRYD4, ADRM1, RBM25, SPG21, NFYC, CDK11B, TTC31, TIPRL, CCDC142, CCDC107, NUCKS1, AP2S1, MIA3, JOSD2, NDUFS3, KBTBD4,
NR1H3, ACP2, DHX16, TTLL7, TTC21A, PYGO2, PSMD3, LOC101928120, HDGFL2, GORASP1, GATAD2A, MTMR12, PUS10, PTCD2, PPM1L, PEX13, MRPS27, LOC645177, LINC02909, RITA1, H4C15, H4C14, DDX54, SLC27A4, KLHDC10,
CELF3, CEP63, ANAPC13, MRPL48, ZNF263, WDR83OS, WDR83, CLPB, CACYBP, SUGCT, RIMBP3, MPLKIP, ABCB8, DYNC2I2, C22orf39, UBALD2, TMEM101, GRHL3, EIF2B3, CREM, KANSL3, PXMP4, PSMA1, HMGN4, ARMC1,
RPS8, SLC7A6, SUCO, NOL7, LTBP4, ATAD2B, CAND1, ING4, EXOSC5, BCKDHA, ASAH1, MS4A1, PDE4A, FKBP8, BCAS3, SNRNP35, RAB5IF, PRR14, PPIH, CKAP2, ACSL1, TIMM22, ZNF576, RBM48, PEX1,
IRGQ, HEATR1, BBLN, CLTC, ACBD4, ATP5MG, ZPBP2, TOP3B, SEC61B, FKBP3, ALG2, B4GAT1, RNF103, ICAM1, GINS4, BABAM1, VPS13B, PHPT1, PES1, PPWD1, CENPK, USP42, BRAT1, ANAPC5, PSMC4,
FRAT1, MTFR2, FRYL, ZMPSTE24, SMG6, UBFD1, SARAF, INTS2, EARS2, ADK, MICOS13, HSD11B1L, AARS2, SLC26A11, SGSH, FBXO8, CEP44, CUTA, VPS33A, LRP12, ARSB, ZRANB2, RAC1, FCER2, FAAP24,
ENSA, CEP89, PLEKHA1, IPO13, RBM15, LYRM1, DCUN1D3, NUP107, HAX1, TAF6, SMG8, GORASP2, CNPY4, TBCK, AIMP1, MCUR1, FCHSD2, DEGS1, BAZ1B, SIRT3, PSMD13, ATAD3A, PRMT3, SHF, PAF1,
DGCR8, DDX18, PHF5A, ACO2, NEK6, DDX41, CAMK2D, PEF1, NUP205, MED18, KMT2D, KCNH1, FEM1A, ETFA, MIPOL1, FAM228B, RELA, ZZZ3, SS18L2, SEC22C, PIK3R2, ITFG2, PRRG2, NOSIP, USP22,
TRIP4, NDUFAF1, COX7A2L, GLRX5, GINM1, ESYT2, AQP10, WASHC2C, TM9SF4, TOM1, PUSL1, COPS7A, ACAP3, TAF1B, SLC25A32, DCAF13, TIMM44, SRA1, SLC25A42, NSUN4, EFHD1, CLPTM1, CD320, ALG10B, ZNF84,
ZNF398, PCBP2, SPNS1, PRRC2C, UBN2, SLC35A4, LRRC37A3, APBB3, ZBTB3, TACSTD2, CAMTA1, RAB3A, MTBP, MRPL13, AP2B1, GBF1, FAM76A, BAX, TOR1A, INO80C, CCNL1, CYREN, AP5S1, ANKRD12, XRRA1,
SPCS2, HECTD1, SLX1B, SLX1A, SF3B6, RGS1, BZW2, BOLA2B, BOLA2, ANKMY2, ZDHHC6, VTI1A, CAPNS1, NUB1, ELOVL1, SF3A2, PLEKHJ1, NUTM1, NOP10, ECT2, CCDC77, BCL2L13, MICOS10-NBL1, MICOS10, MAGOH,
CCAR2, APRT, AP3M1, RGL2, HNRNPH1, CCL3, PDE12, NUDCD3, HACL1, DDX11, BTD, CCDC61, NAMPT, P4HB, VPS37B, RBSN, ATXN7L2, ANKRD53, TCF3, NSG2, ICE2, CDK5RAP1, ACKR3, NCOA7, KDM7A,
SLBP, MRPL27, METTL1, EME1, EEF1AKMT3, ZZEF1, CYB5D2, GSDMD, AHCYL2, SETD1A, NEURL2, CYP51A1, CTSA, PCBD2, CMIP, ATP6V0D1, TOMM40, SDF2L1, RIMBP3C, RIMBP3B, NUDT18, HLA-DMB, CIZ1, YIF1A, WNT2B,
ATP5MC2, HAGH, FAHD1, NOTCH1, KNL1, ZNF713, IBA57, COQ7, ANXA11, RIOK2, NTMT1, LENG1, NVL, MYNN, TJP3, STX4, PPRC1, MED15, LEO1, HSPA6, CCNG2, NBPF1, BSDC1, UBE2L3, KRR1,
HSPA9, DNAJC28, ZNF565, ZNF146, RUSC2, LARP4, ISY1-RAB43, ISY1, ARL8B, RPL37, PSMC3IP, CUL2, WASL, SCNM1, OXSR1, NFX1, LYSMD1, TNFAIP1, IFT20, BPGM, BARHL1, UTP25, PRCP, PC, NUDT9,
DDIAS, SSBP2, PRR3, HINT3, GNL1, POLR1H, INAFM2, ELMO2, ZC3HC1, TIMM10, TAP1, STARD10, PSMB9, HSPB1, CDC73, ARRDC4, TSNAX, RPL24, GPR137, FRA10AC1, YJU2B, ZNHIT1, PLOD3, H2BC12, H2AC12,
PPM1F, CUEDC1, TSSC4, NEMF, BNIP1, ANAPC7, H2AX, RPS10-NUDT3, RPS10, PAGR1, MTHFR, MEF2A, EGR2, CLCN6, TRIM32, PPP1R12B, DDX39B, ASTN2, ARIH1, THOC3, RTL10, RAD52, PRKCSH, GNB1L, ODAD3
